Organism: Xenopus laevis
Source: Gene Ontology annotations
Aspect: cellular component
Evidence codes: IEA electronic annotation

Genes annotated directly (2):
- fntb.L: part of, IEA
- fntb.S: part of, IEA

GO term: protein farnesyltransferase complex
A protein complex that possesses protein farnesyltransferase activity.
Identifier: GO:0005965
Parent terms: is a transferase complex; part of cytoplasm
